GO term: positive regulation of neuron differentiation
Species: Bos taurus
Database: Gene Ontology annotations
Description: Any process that activates or increases the frequency, rate or extent of neuron differentiation.
Identifier: GO:0045666
Synonyms: up regulation of neuron differentiation; up-regulation of neuron differentiation; upregulation of neuron differentiation
Parent terms: is a positive regulation of cell differentiation; is a regulation of neuron differentiation
Regulates: positively regulates neuron differentiation
Child terms with annotated genes: positive regulation of amacrine cell differentiation (1); positive regulation of forebrain neuron differentiation (1)
Aspect: biological process
Evidence codes: IBA biological aspect of ancestor; IEA electronic annotation; ISS sequence or structural similarity

Genes annotated directly (5):
- IMPACT (impact RWD domain protein): involved in, ISS
- MEF2C (myocyte enhancer factor 2C): involved in, ISS
- KCTD11 (potassium channel tetramerization domain containing 11): involved in, IBA
- PCP4 (Purkinje cell protein 4): involved in, ISS; IEA
- BEND6 (BEN domain containing 6): involved in, IEA; IBA

Genes annotated directly: involved in, IEA (19):
- S100B (S100 calcium binding protein B)
- NCOA1 (nuclear receptor coactivator 1)
- MMD2 (monocyte to macrophage differentiation associated 2)
- BRINP2 (BMP/retinoic acid inducible neural specific 2)
- HEYL (hes related family bHLH transcription factor with YRPW motif like)
- ZC4H2 (zinc finger C4H2-type containing)
- NEUROD1 (neuronal differentiation 1)
- SIN3A (SIN3 transcription regulator family member A)
- BRINP3 (BMP/retinoic acid inducible neural specific 3)
- BRINP1 (BMP/retinoic acid inducible neural specific 1)
- ADRA2B (adrenoceptor alpha 2B)
- ZEB1 (zinc finger E-box binding homeobox 1)
- ARHGEF2 (Rho/Rac guanine nucleotide exchange factor 2)
- ECT2 (epithelial cell transforming 2)
- NEUROG1 (neurogenin 1)
- MMD (monocyte to macrophage differentiation associated)
- VWC2 (von Willebrand factor C domain containing 2)
- NEUROD2 (neuronal differentiation 2)
- TRIM32 (tripartite motif containing 32)

Further genes annotated to more specific terms (2):
PROX1, DLX2
